GO term: growth factor activity
Species: Xenopus laevis
Database: Gene Ontology annotations
Description: The function that stimulates a cell to grow or proliferate. Most growth factors have other actions besides the induction of cell growth or proliferation.
Identifier: GO:0008083
Parent terms: is a receptor ligand activity
Aspect: molecular function
Evidence codes: IDA direct assay; IEA electronic annotation; IMP mutant phenotype; ISS sequence or structural similarity

Genes annotated directly (3):
- igf3.L (insulin-like growth factor 3 L homeolog): enables, IDA PMID:11709186
- igf2.S (insulin like growth factor 2 S homeolog): enables, IDA PMID:11709186; IEA
- gdf6.L (growth differentiation factor 6 L homeolog): enables, IMP PMID:17010201; IEA

Genes annotated directly: enables, IEA (119):
- admp.L (anti-dorsalizing morphogenic protein L homeolog)
- admp.S (anti-dorsalizing morphogenic protein S homeolog)
- admp2.L (antidorsalizing morphogenetic protein 2 L homeolog)
- amh.S (anti-Mullerian hormone S homeolog)
- artn.L (artemin L homeolog)
- artn.S (artemin S homeolog)
- bmp10.L (bone morphogenetic protein 10 L homeolog)
- bmp10.S (bone morphogenetic protein 10 S homeolog)
- bmp15.L (bone morphogenetic protein 15 L homeolog)
- bmp2.L (bone morphogenetic protein 2 L homeolog)
- bmp2.S (bone morphogenetic protein 2 S homeolog)
- bmp3.L (bone morphogenetic protein 3 L homeolog)
- bmp3.S (bone morphogenetic protein 3 S homeolog)
- bmp4.L (bone morphogenetic protein 4 L homeolog)
- bmp4.S (bone morphogenetic protein 4 S homeolog)
- bmp5.L (bone morphogenetic protein 5 L homeolog)
- bmp6.L (bone morphogenetic protein 6 L homeolog)
- bmp6.S (bone morphogenetic protein 6 S homeolog)
- bmp7.2.L (bone morphogenetic protein 7, gene 2 L homeolog)
- bmp7.2.S (bone morphogenetic protein 7, gene 2 S homeolog)
- bmp7.L (bone morphogenetic protein 7, gene 1 L homeolog)
- bmp7.S (bone morphogenetic protein 7, gene 1 S homeolog)
- csf1.S (colony stimulating factor-1 S homeolog)
- fgf1.S (fibroblast growth factor 1 S homeolog)
- fgf10.L (fibroblast growth factor 10 L homeolog)
- fgf10.S (fibroblast growth factor 10 S homeolog)
- fgf12.L (fibroblast growth factor 12 L homeolog)
- fgf12.S (fibroblast growth factor 12 S homeolog)
- fgf13.L (fibroblast growth factor 13 L homeolog)
- fgf13.S (fibroblast growth factor 13 S homeolog)
- fgf14.L (fibroblast growth factor 14 L homeolog)
- fgf14.S (fibroblast growth factor 14 S homeolog)
- fgf16.L (fibroblast growth factor 16 L homeolog)
- fgf16.S (fibroblast growth factor 16 S homeolog)
- fgf19.L (fibroblast growth factor 19 L homeolog)
- fgf19.S (fibroblast growth factor 19 S homeolog)
- fgf2.L (fibroblast growth factor 2 L homeolog)
- fgf2.S (fibroblast growth factor 2 S homeolog)
- fgf20.L (fibroblast growth factor 20 L homeolog)
- fgf20.S (fibroblast growth factor 20 S homeolog)
- fgf22.L (fibroblast growth factor 22 L homeolog)
- fgf23.2.L (fibroblast growth factor 23, gene 2 L homeolog)
- fgf23.L (fibroblast growth factor 23, gene 1 L homeolog)
- fgf23.S (fibroblast growth factor 23, gene 1 S homeolog)
- fgf3.L (fibroblast growth factor 3 L homeolog)
- fgf4.L (fibroblast growth factor 4 (heparin secretory transforming protein 1, Kaposi sarcoma oncogene) L homeolog)
- fgf4.S (fibroblast growth factor 4 (heparin secretory transforming protein 1, Kaposi sarcoma oncogene) S homeolog)
- fgf5.S (fibroblast growth factor 5 S homeolog)
- fgf6.L (fibroblast growth factor 6 L homeolog)
- fgf6.S (fibroblast growth factor 6 S homeolog)
- fgf7.L (fibroblast growth factor 7 L homeolog)
- fgf7.S (fibroblast growth factor 7 S homeolog)
- fgf8.L (fibroblast growth factor 8 L homeolog)
- fgf8.S (fibroblast growth factor 8 S homeolog)
- fgf9.L (fibroblast growth factor 9 L homeolog)
- fgf9.S (fibroblast growth factor 9 S homeolog)
- gdf1.S (growth differentiation factor 1 S homeolog)
- gdf10.L (growth differentiation factor 10 L homeolog)
- gdf11.L (growth differentiation factor 11, gene 1 L homeolog)
- gdf15.L (growth differentiation factor 15 L homeolog)
- gdf15.S (growth differentiation factor 15 S homeolog)
- gdf3.S (growth differentiation factor 3 S homeolog)
- gdf5.L (growth differentiation factor 5 L homeolog)
- gdf5.S (growth differentiation factor 5 S homeolog)
- gdf6.S (growth differentiation factor 6 S homeolog)
- gdf7.L (growth differentiation factor 7 L homeolog)
- gdf7.S (growth differentiation factor 7 S homeolog)
- gdf9.L (growth differentiation factor 9 L homeolog)
- gdf9.S (growth differentiation factor 9 S homeolog)
- gdnf.S (glial cell derived neurotrophic factor S homeolog)
- gmfb.L (glia maturation factor, beta L homeolog)
- gmfg.S (glia maturation factor, gamma S homeolog)
- igf1.L (insulin like growth factor 1 L homeolog)
- inha.L (inhibin subunit alpha L homeolog)
- inhba.L (inhibin subunit beta A L homeolog)
- inhba.S (inhibin subunit beta A S homeolog)
- inhbb.L (inhibin subunit beta B L homeolog)
- inhbb.S (inhibin subunit beta B S homeolog)
- inhbc.2.L (inhibin, beta C, gene 2 L homeolog)
- inhbc.L (inhibin subunit beta C L homeolog)
- inhbc.S (inhibin subunit beta C S homeolog)
- lefty1.L (left-right determination factor 1 L homeolog)
- lefty1.S (left-right determination factor 1 S homeolog)
- mdk.L (midkine L homeolog)
- mdk.S (midkine S homeolog)
- mstn.2.S (myostatin, gene 2 S homeolog)
- mstn.L (myostatin, gene 1 L homeolog)
- mstn.S (myostatin, gene 1 S homeolog)
- nodal.L (nodal growth differentiation factor L homeolog)
- nodal.S (nodal growth differentiation factor S homeolog)
- nodal1.L (nodal homolog 1 L homeolog)
- nodal1.S (nodal homolog 1 S homeolog)
- nodal2.L (nodal homolog 2 L homeolog)
- nodal3.2.L (nodal homolog 3, gene 2 L homeolog)
- nodal3.L (nodal homolog 3, gene 1 L homeolog)
- nodal5.2.L (nodal homolog 5, gene 2 L homeolog)
- nodal5.L (nodal homolog 5 L homeolog)
- nodal6.L (nodal homolog 6 L homeolog)
- nodal6.S (nodal homolog 6 S homeolog)
- ntf4.L (neurotrophin 4 L homeolog)
- pdgfa.L (platelet derived growth factor subunit A L homeolog)
- pdgfa.S (platelet derived growth factor subunit A S homeolog)
- pdgfb.L (platelet derived growth factor subunit B L homeolog)
- pdgfb.S (platelet derived growth factor subunit B S homeolog)
- pdgfc.L (platelet derived growth factor C L homeolog)
- pdgfc.S (platelet derived growth factor C S homeolog)
- pdgfd.S (platelet derived growth factor D S homeolog)
- rabep1.L (rabaptin, RAB GTPase binding effector protein 1 L homeolog)
- rabep1.S (rabaptin, RAB GTPase binding effector protein 1 S homeolog)
- tgfb1.L (transforming growth factor beta 1 L homeolog)
- tgfb1.S (transforming growth factor beta 1 S homeolog)
- tgfb2.L (transforming growth factor beta 2 L homeolog)
- tgfb2.S (transforming growth factor beta 2 S homeolog)
- vegfa.L (vascular endothelial growth factor A L homeolog)
- vegfa.S (vascular endothelial growth factor A S homeolog)
- vegfb.L (vascular endothelial growth factor B L homeolog)
- vegfc.L (vascular endothelial growth factor C L homeolog)
- vegfc.S (vascular endothelial growth factor C S homeolog)
- vegfd.L (vascular endothelial growth factor D)

Genes annotated directly: enables, IEA; ISS (5):
- fgf1.L (fibroblast growth factor 1 L homeolog)
- gdnf.L (glial cell derived neurotrophic factor L homeolog)
- igf2.L (insulin like growth factor 2 L homeolog)
- ptn.L (pleiotrophin L homeolog)
- ptn.S (pleiotrophin S homeolog)
